# TAX1BP1

Organism: Homo sapiens
Source: Enrichr library Enrichr Submissions TF-Gene Coocurrence
Set type: genes that most often occur with a transcription factor in gene lists submitted by users
Resource: http://amp.pharm.mssm.edu/Enrichr

Genes (299):
ACTB, ACTG1, ACTR2, ACTR3, AHNAK, ALCAM, ALDOA, ANXA1, ANXA2, ANXA5, APLP2, APP, ARF4, ARL6IP1, ARL6IP5, ARPC2, ARPC3, ATF4, ATP1A1, ATP1B1, ATP2A2, ATP5F1A, ATP5F1B, ATP5F1C, ATP6AP2,
ATP6V0E1, ATP6V1A, ATP6V1D, ATP6V1G1, B2M, BCLAF1, BHLHE40, BNIP3L, BTG1, BZW1, CALM1, CALM2, CANX, CAPRIN1, CAPZA2, CCNI, CCT2, CCT6A, CCT8, CD164, CD47, CD63, CD81, CD9, CDKN1A,
CFL1, CLIC4, CLTC, CNBP, CNN3, COLEC11, COX4I1, COX6C, COX7A2, COXFA4, CSDE1, CSNK1A1, CSTB, CTDSP2, CTNNA1, CTNNB1, CTSB, DAZAP2, DBI, DDIT4, DDOST, DDR2, DDX21, DDX3X, DDX5,
DEK, DHX15, DNAJA1, DNPEP, DPYSL2, DSTN, DUSP1, DYNLL1, EEF1A1, EEF1B2, EEF1G, EEF2, EGR1, EIF1, EIF3A, EIF3E, EIF3H, EIF4A1, EIF4A2, EIF4B, EIF4G2, EIF5, ENO1, EPRS1, EZR,
FLNB, FTH1, GAPDH, GARS1, GDI2, GHITM, GNAS, GPI, H2AZ1, HERPUD1, HIF1A, HINT1, HNRNPA2B1, HNRNPC, HNRNPH1, HNRNPK, HNRNPU, HOOK1, HOOK2, HSP90AA1, HSP90AB1, HSP90B1, HSPA5, HSPA8, HSPA9,
HSPB1, HSPD1, HSPH1, IDH1, ITGB1, ITM2B, ITM2C, IVNS1ABP, JUN, KIF5B, KLF6, KTN1, LAMP1, LAMP2, LAPTM4A, LASP1, LDHA, LDHB, LGALS1, LUC7L3, MAP1LC3B, MARCKS, MATR3, MBNL1, MCL1,
MDH1, MLF2, MORF4L1, MORF4L2, MRPS12, MRPS7, MTDH, MYH9, MYL12A, MYL12B, MYL6, NAMPT, NAP1L1, NARS1, NCOA3, NFE2L2, NFKBIA, NPC2, NPM1, NUCLEOLIN, OAT, ODC1, P4HB, PABPC1, PAIP2,
PARK7, PCM1, PDCD4, PDPK1, PGK1, PICALM, PJA2, PKM, POLR1G, PPA1, PPP1CB, PPP1R12A, PRDX1, PRDX6, PRKAR1A, PRKCSH, PRNP, PSAP, PSMA4, PSMA6, PSMA7, PSMC2, PSMC6, PSMD14, PTGES3,
PTP4A2, PTTG1IP, PXDN, RAB10, RAB1A, RAB2A, RAC1, RACK1, RAD23B, RAN, RAP1B, RB1CC1, RBM39, REEP5, ROCK2, RPL10A, RPL11, RPL12, RPL13A, RPL19, RPL23, RPL3, RPL31, RPL4, RPL5,
RPL6, RPL7, RPL9, RPLP0, RPLP1, RPS10, RPS11, RPS13, RPS14, RPS19, RPS2, RPS20, RPS24, RPS25, RPS27A, RPS29, RPS3, RPS5, RPS6, RPS9, RTN4, S100A10, S100A6, SARAF, SAT1,
SDCBP, SEC62, SERBP1, SERINC1, SERINC3, SF3B1, SGK1, SKP1, SLC25A3, SLC25A5, SLC38A2, SNX3, SOD1, SQSTM1, SRP14, SUB1, TAGLN2, TFRC, TMBIM6, TMEM59, TMSB10, TOP1, TOP2B, TPI1, TPM1,
TPT1, TRAF3, TSC22D1, TTC3, TUBA1A, TUBA1B, TUBB, TUBB4B, TXNIP, UBC, UBE2D3, UBL3, VCP, VDAC1, VIM, VPS35, XBP1, YBX1, YPEL5, YWHAB, YWHAE, YWHAQ, YWHAZ, ZFP36L1
